Organism: Homo sapiens
Source: Harmonizome dataset GeneSigDB Published Gene Signatures
Set type: PubMedID
Association: gene-PubMedID associations by PubMedID of publication reporting gene signature
Measurement: association by data aggregation

Genes (166):
MAP4K3, MMP2, CBFB, KIF11, GSTA4, ARID5B, LUM, DCK, NDUFAB1, RAN, APLP2, PPP1R8, SLC30A6, BCL2L10, H4C2, HSPA8, STK24, KRT8, SHB, PPP1R3C, AKAP13, CDC5L, PCDH9, SDCBP, UBL5,
SMARCA1, SRI, NDUFB11, PAPPA, AKR7A2, CDH10, RABAC1, YWHAQ, MDH1, NPC2, MAL, IFITM2, DUSP12, GIMAP6, H3C4, TP53I3, FZD1, ANXA5, NELFE, CDKN1A, NDUFB3, PRDX5, ACKR2, PFKM, CX3CR1,
CASP5, VDAC1, MAPRE1, MRPL37, ENC1, SCD, SLC39A1, REST, WNT2, RAB1A, CA9, PMP22, LIPA, EDN2, FGG, RRAGA, PMM1, LAMTOR5, GRB2, SPARC, PDE5A, BCCIP, ACADM, XRCC5, LRPAP1,
GTF2H2, IGFBP1, EPS15, EIF5, CDYL, PRKCA, OLIG2, CCT5, ADK, IL33R, UBE2D2, CXCL12, MAGEA6, VKORC1, TCEAL9, PPP2R5C, SECISBP2, ADSL, PFN1, POLR3K, DSG2, IDS, MRPS10, ELOC, COX6B1,
SPRY2, H4C3, TOB2, SEMA3B, TUBB3, ATP6V0D1, ATP6V0B, SLC25A17, EMP1, PRKAR1A, S100A10, CTSB, MYB, CKS1B, CLIC4, APEX1, KLF10, CYP7B1, SELENOP, ALDH1A2, RBM4, ATP5MGL, ACSL3, NME2, NCOA4,
OSBP, ITGAV, TXK, CD63, SERPINA3, CYP19A1, WEE1, RPL35A, RPL10A, GGH, FAIM, CAV1, SET, EDNRB, CCT6A, GPR153, VBP1, BZW1, ENO1, GABARAP, HIBADH, ANLN, CYC1, DAD1, TIMM10,
MFAP1, CGA, CDH2, HMMR, COX8A, TXNRD1, IDE, PAICS, MRPL15, GLO1, ASH2L, TGFBR2, PPP2CB, SPA17, GNG12, KIT

Gene set: 17409456-Table2
Study: PMID:17409456
Link: http://genesigdb.org/genesigdb/signaturedetail.jsp?signatureId=17409456-Table2
